# mitochondrial RNA metabolic process

Organism: Rattus norvegicus
Source: Gene Ontology annotations
Aspect: biological process
Evidence codes: IEA electronic annotation; ISO sequence orthology

The chemical reactions and pathways involving RNA transcribed from the mitochondrial genome and occurring in the mitochondrion.

Genes annotated directly (2):
- Myg1 (MYG1 exonuclease): involved in, IEA; ISO
- Fastkd1 (FAST kinase domains 1): involved in, ISO

Further genes annotated to more specific terms (47):
Mrpl12, Polrmt, Slirp, Pde12, Pnpt1, Supv3l1, Trmt5, Foxo3, Lrpprc, Trmt10c, Gtpbp3, LOC100911093, Dars2, Cdk5rap1, Nsun4, Tfam, Trnt1, Gars1, Fastkd2, Twnk, Prorp, Trub2, Ptcd1, Elac2, Mterf1,
Mettl8, Mtpap, Tbrg4, Tefm, Mterf2, C1qbp, Trmu, Mto1, Rpusd4, Sars2, Tfb1m, Angel2, Trit1, Slc25a33, Fastkd5, Hsd17b10, Angel1, Fastkd3, Rexo2, Yars2, Tfb2m, Aars2

Identifier: GO:0000959
Parent terms: is a RNA metabolic process
Child terms with annotated genes: mitochondrial RNA catabolic process (6); mitochondrial RNA processing (27); mitochondrial transcription (11); transcription initiation at mitochondrial promoter (4); transcription elongation by mitochondrial RNA polymerase (1); termination of mitochondrial transcription (2); tRNA aminoacylation for mitochondrial protein translation (5); mitochondrial mRNA processing (3); mitochondrial tRNA processing (15); mitochondrial RNA modification (14)
